Set: FLI1
Species: Homo sapiens
Database: Harmonizome dataset JASPAR Predicted Human Transcription Factor Targets 2025
Description: Fli-1 proto-oncogene, ETS transcription factor. This gene encodes a transcription factor containing an ETS DNA-binding domain. The gene can undergo a t(11;22)(q24;q12) translocation with the Ewing sarcoma gene on chromosome 22, which results in a fusion gene that is present in the majority of Ewing sarcoma cases. An acute lymphoblastic leukemia-associated t(4;11)(q21;q23) translocation involving this gene has also been identified. Alternative splicing results in multiple transcript variants. [provided by RefSeq, Aug 2012] (NCBI Entrez Gene Database, 2313)
Link: https://ncbi.nlm.nih.gov/gene/2314
Set type: transcription factor
Association: target gene-transcription factor associations predicted using known transcription factor binding site motifs
Measurement: association by computational motif search

Genes (1651):
H4C15, ISY1-RAB43, SLC39A13-AS1, H3C7, PPAN-P2RY11, TOMM6, CT45A8, MRPS34, ZNF101, FRS3, ZNF646, ZNF668, TXN2, CNBD2, BNIP2, H2BC4, TRAPPC14, SLC38A1, ZKSCAN2, PRDX5, LINC02762, PRRG2, ISG20L2, ANKRD37, VAMP7,
MYBL1, STK36, ZNF384, EAF1, SPATA2, UTP3, PHB2, EMG1, AZIN2, SND1, MORN1, ZNF514, SOCS4, SH3BGRL, PSD4, NDUFA2, MED14, ATP2B4, USF1, PCDH12, CT45A10, ZMAT3, HPS5, CT45A7, NOTCH2NLB,
CD99, APPL2, TRMT112, PPIL3, XRCC4, TMEM167A, DDOST, EXOSC4, FAM32A, ZFP3, ARPC4-TTLL3, CDC27, ZNF557, MBD3L3, GOSR2, ANKRD42, ZNF564, RPS20, MECP2, RNF25, SENP1, SMIM26, BORCS8, COX10, SPATA17,
SFSWAP, LPXN, PHLDB3, TMEM258, FEN1, ZFP91, MARK2, RPL29, FKBP15, SLC31A1, UGGT1, FAM221A, CDK17, TMEM230, LMNB2, PCBP4, OXLD1, CCDC137, CYB561A3, MRPL30, CHCHD2, TIMM23, SNX14, IPPK, TMEM69,
NBPF10, DPM1, MOCS3, SOWAHC, SEPTIN10, DDX53, TEX10, ELOF1, SKAP1, FAM163A, PCDHA4, ITGA7, GPX1, AURKAIP1, DDX49, TRIP10, RMP64, BORA, MZT1, EIF5B, CDK13, MED12, NLRP3, CD2BP2, SEC22B,
PANK3, STK31, EIF3K, MAP4K1, SLC20A2, POLG2, CBX8, SH3BP5L, ACSL4, POC1A, SLC35E1, GOLGA3, ZC3H4, MRPL17, PLEKHG2, IL37, SDR39U1, FAAP100, BIN3, ZP2, VTI1A, USH1C, ZNF45, KCNH8, VPS72,
ATP5PF, NDUFA9, AKAP3, CREB1, OSBPL6, PDAP1, MINDY3, AKAP17A, GRPEL2, RSL24D1, MUL1, PRKAB1, MTRF1L, ERBB2, UMAD1, MDH2, SF3A3, RTF2, UQCC4, HSPBP1, FKBP2, TADA3, DHPS, PRR3, SPNS1,
MPLKIP, TAF1C, TM9SF3, ALG10B, SLC25A32, PSME2, TTF1, EIF1AD, COX5B, FKBP1A, TNPO3, SRRM2, CCDC122, UNC45A, KRABD2, NXT2, ITGB1BP1, MEF2B, BORCS8-MEF2B, PSEN1, RPS14, HSPA4, FADS2, PARS2, SDF2,
ACTA2, PCED1A, DHX38, NHLRC1, TAF1A, FTHL17, PIK3C3, MRPL54, WDR24, SDHAF2, H2AC11, GEMIN8, PPIP5K2, GIN1, ADPRS, DDHD1, DPP9, FBXO38, AKAP9, OSR2, FMR1NB, CAPZA1, DCTN5, PALB2, HCAR3,
GABPB1, CCDC18, ANGPTL6, EIF2S2, PIGF, TIMM23B, PEF1, MKRN3, DLL1, TMEM11, ADPRM, FAM149B1, PRKD3, RBM17, CA13, RBIS, HTRA2, PEX2, E2F4, C2CD4A, HOMER2, RAMAC, SLC1A4, WDR1, ARHGEF12,
HORMAD1, POLR1B, CSNK1G1, SUPT7L, NOC3L, ZNF334, NCBP1, BCL11A, SNX7, BLZF1, ADAT1, PLA2G10, PMPCA, ENTR1, DNAJC19, LCA5L, ADAP2, TEFM, BZW2, SNRPA1, SERPINA9, SLC6A1, STEAP4, INTS4, RIC3,
LYSMD1, SLC25A21, OR5V1, MSH3, DHFR, GATAD1, PSMD7, PET100, H1-6, DYNLRB2, ZNF124, SMIM15, VIPAS39, PEX12, STIL, CCPG1, PIERCE2, TTF2, TRAF7, GSTA4, FANCM, GTF3C3, BMPR2, CNOT10, FLOT2,
MYH7B, PRNP, MAGEB6, ZNF528, PNPT1, PRR14, FAM76A, MLLT1, SLC48A1, PCDHGA4, ZMPSTE24, ARHGAP4, PPIB, AKT2, TPGS1, TPD52L2, PSMC6, NUP50, LIN7C, CPAMD8, ARMC12, TYW5, MRPL20, SLC26A5, TPM4,
PPP4C, ANKRD44, POLR1D, ROBO3, SMUG1, MLLT11, PTCHD3, FANCL, OGFOD1, TCF23, DCAF12, ADIPOR1, NQO1, ACTR1B, BBS10, NIFK, CSNK2A2, BRD9, TRIP13, CCDC32, FBXO8, PROC, HOXA7, HDDC2, KCNMB3,
WDR90, ASF1B, SLC75A1, ZNF148, RNF139, FBXO24, APEX2, CSNK1G2, FBXW11, GMFB, RASA3, IL27, ZNF99, ZNF133, UVRAG, YTHDF3, TMEM116, ZNF669, SETD2, MAP3K13, MOGAT2, PDE8A, MCC, BIRC6, SLC24A1,
INTS14, ATP13A4, STK24, UHRF2, SLC39A3, ZNF260, BBIP1, EMC7, PGBD4, PLA1A, QSER1, CCZ1B, TAF11L7, ZNF212, PMEPA1, OSER1, CAMK2B, WDR83, VCP, WDR5B, SNRPA, HCAR2, MBTD1, RAB18, MSX1,
CAMTA1, NTAN1, BORCS5, OR56A5, ASCL1, SEZ6L, PLIN4, WDHD1, LDLR, ADCY5, NOL6, BCCIP, SARS2, RPS12, PTP4A2, DNAJC5, CCM2, FAM110A, KRABD1, RPS19BP1, VCF2, MOCOS, ARL15, ZNF341, UTP18,
MYO10, ZC3H18, WASHC3, IRAK1BP1, MUSK, BAG4, LSM1, CRLF2, DGUOK, WBP1L, DIS3, IRF6, RMC1, ZIC1, KRABD5, RGS7, GTPBP8, SH2D2A, ETS2, JKAMP, L3HYPDH, ORC5, NOP16, PDCD7, VCPIP1,
CNOT1, FGD2, ZNF562, TMC6, CSE1L, FTCD, HPS3, SEPTIN5, COX7A1, FOXL2NB, FOXL2, CDKN2AIP, SLC25A40, ING1, ZNF841, ESYT2, PRP4K, NICN1, CCDC30, ZSCAN30, ADAMTS7, RPRD1A, RANBP1, FAM90A10, FRMD4A,
REPS1, APPBP2, CENPF, ADGRF3, MEMO1, UBA6, PHF7, ANAPC2, SSNA1, YAP1, TMPRSS13, SLC35B3, PPP1CB, HSPBAP1, ZNF284, GTF2H1, RAB29, YWHAZ, R3HDM4, CARD16, TSLIG1, RBBP4, SH3RF1, ADO, ARPIN-AP3S2,
GSK3B, SDE2, TMEM107, CRY1, SART3, CXCL16, LRIG3, OR52A1, IKBKE, ZFTRAF1, DUSP6, TOR1AIP2, TRIQK, SYPL1, PLEKHG6, YARS2, SMCR8, RANBP3, LIF, LY75-CD302, SLC49A3, POTEB3, TAF1L, THAP10, MPZL3,
SENP7, VPS52, RPS18, DGKA, OGFOD2, DMAP1, DEPDC1B, BUD31, STYXL1, PPP1R15B, IL5, PYCR2, UFD1, ARID2, COG3, CFAP298, CFAP298-TCP10L, H2BC12, ARIH2, NIF3L1, SUPT20HL2, ZNF12, DHX34, TAF1D, MED17,
ZNF596, ZBED8L, INO80B, UBXN2B, KLRG1, UBL4A, KCNG4, EDRF1, NSUN6, ARL5B, COX17, GTF2H2, NSUN5, ZFP69B, LIPT2-AS1, EXOC5, PAFAH1B2, RPS4Y1, TFB1M, EIF3J, CZIB, EIF2A, MRPL40, LUC7L2, SSR2,
TMEM161B, HELQ, MRPS18C, PPP4R4, TASP1, ODAD3, THADA, POM121C, AP1S2, OSGEPL1, DMTF1, GZF1, TEX13C, ZNF653, ASB6, TRIM16, CYB561, DAXX, CFAP61, KTI12, TMEM186, PNPLA4, RPL30, SNAPC5, ACAA1,
SLC33A2, COA6, NAA60, BOD1L1, ATP5PD, SLC34A1, ATP5ME, ATP7A, PGK1, FBP1, GTF2IRD2B, SNF8, TMED3, GGA1, TRAPPC10, ZNF518A, GFM1, TMEM38A, CEP95, AVL9, EIF4ENIF1, TSNAX, UQCRQ, GDF9, RNF103-CHMP3,
PLXNB1, DDX27, CLCN6, MTHFR, CPSF7, FOXRED1, SRPRA, ACVR2A, AP3S1, ATG12, CYB5R4, IMMT, PSME3, SEC24C, NMBR, VTA1, CHPF, GCC2, SHC1, RBL1, CENATAC, CELA2B, MORN3, COPS3, MRPL24,
DRAM2, HOXB7, COMMD8, POC1B-GALNT4, CFAP73, ZNF579, METTL25B, ZFP92, SNRPD3, GUCD1, DDX56, MRPL13, MTBP, TOE1, SLC12A2, TCEANC, CPT2, CARS1, SCRN3, CIRSR, UNC50, COA5, NFS1, ROMO1, SCFD2,
SYN3, LRIF1, RPP21, INTS6, PTER, FBXO22, RPF1, ANLN, TEX22, HIPK1, ZNF581, ZNF580, PRKAG2, EOLA2, PLAA, CGN, FAM228B, SF3B6, CPTP, INTS11, TOPBP1, ATP6V0A2, RPL22L1, TATDN1, SH3BP1,
CD248, RPL37, IL20RA, KAT7, NTAQ1, AUP1, FAF1, XAB2, LEMD2, COPS7A, CPEB1, BLOC1S4, CASP12, MINDY4B, ULK4, NUDT1, MRM2, TRIM21, PDCD11, ATP5MK, VCPKMT, RBM28, DIABLO, SNRPG, TXNL4B,
SMURF2, ATAD2, SAXO1, RRAGA, CST11, PIGB, RPL13A, TFIP11, ALKBH1, SLIRP, NUDT5, CDC123, COMMD4, ZC3H7A, ZNF550, TUBGCP6, ARHGAP31, MON2, TRMT6, ST6GALNAC4, HERC2, SNW1, GRK5, SLC38A10, TUT7,
PCYT1A, IMPA1, EOGT, KRTAP4-3, ZCCHC9, GPATCH2, PTPN12, HEATR5B, ZNF462, H2AC19, EFCAB6, TRIM4, PCDHGB2, ARHGAP30, SRP14, KBTBD8, DET1, MYCBP, TBP, WDR45B, SRSF2, NAA10, ERGIC2, PHF23, ZNF768,
CHEK2, NRL, CEACAM18, INTS1, NECAP2, NUP54, RCOR2, EFNA5, FBRSL1, NCOA3, ACOT9, PITRM1, ZDHHC4, YDJC, GTF3C2, MBD4, NGDN, ZNF414, ZNF625, PIGO, ACOT13, TDP2, CD48, PUS7L, NPPC,
PSME4, OST4, GPBP1L1, PRSS50, DTD1, HARS1, POLRMT, GPATCH11, SUPT6H, ZC2HC1A, TNRC6C, KLHL18, NDUFA12, BBLN, MIER1, DNAI4, SMG5, AGER, LRRC45, GOLPH3, PTPRE, TPT1, BLOC1S1, TMED5, PDE10A,
PDSS1, TOP2A, PACSIN2, NUP43, GPATCH4, STX5, CCDC40, KNOP1, SLC26A6, PSMB5, RPS6KC1, ZNF865, FIZ1, R3HCC1L, KLHL34, ZNF496, ANKHD1, C2CD2L, RAB5A, EFHB, INKA2, CD207, GJB7, PCDH20, CHID1,
ARL10, NPRL2, CYB561D2, ZNF829, ZNF568, OTC, RPGR, MLKL, KRR1, AKT1S1, SLC2A1, SC5D, DYNLT5, SNX16, CCNQ, ZFHX2, VPS16, OR9K2, RNF7, GPR63, BNC1, TIMM13, RPL11, DUSP29, MLYCD,
TBC1D15, TMED9, HS3ST4, REXO4, CCDC171, SLC35D3, RAPGEF5, FANCI, NUDT21, PSMD13, SIRT3, MRGPRG, KIF9, GET3, TAF2, NME7, ANKRD35, PPEF1, NCSTN, TUT1, PTGES2, CPT1B, PHLDA1, PNKP, CCNA1,
STIM2, MTMR9, ENOPH1, FGF20, EMC4, PDCD6, ZBTB6, PLD3, PUS10, FAM3A, VPS25, DHX8, PDPK1, ASB12, FBLL1, SLTM, CSTF2T, MORC3, ZGRF1, TLR1, TLR6, FBXL5, IGBP1, GTF3C5, WBP4,
NSMCE2, WASHC5, NOL10, ELAC2, TAX1BP1, RAB43, MAGOHB, RBP1, ANXA4, EPHA1, ADORA2B, XPO6, GPR108, ERH, ASB1, DMWD, ZNF136, ACTR2, NBDY, YIPF3, CCL5, TBCB, ITGB3BP, TTC1, NOLC1,
ACP7, ZNF335, VGLL2, SULT1A1, NR5A1, MRPL33, CENPT, TM6SF1, ZNF324, THOC2, GTF2A2, SAXO2, EFL1, SLC1A5, NCDN, RORA, ATMIN, ZSCAN23, RFC2, ATXN3L, FEM1C, MOSPD3, PRCC, MRPL23, PLEKHG7,
WDR89, SNX19, PGGT1B, TMEM276, ESRP2, GPR37, ACAD8, SNRPD2, FBXL15, CHST2, MAP3K7, SLC4A7, OAZ1, JSRP1, ING3, TIRAP, TIMM10, FYCO1, TREML2, CRYGB, DBNDD2, CDK20, UBAC2, REC114, CUEDC2,
SPAST, POGK, ACSS2, UQCR11, MRPS33, ARMCX6, EPGN, IL17RA, FBXO33, NUBP2, TMUB2, ZFYVE27, SPATA24, TP53INP1, ASPSCR1, TIPRL, TRIO, DCPS, POLR2D, UXT, RRP15, TMEM74B, MUS81, ABHD8, MFSD6,
MTR, PARP1, RAB44, ZNF480, ICAM3, PRPF8, FAM24B, ICE2, TRIB1, CNKSR1, FGG, SRP68, ZNF724, COPE, MANEA, TAF15, ZNF708, MTERF4, CWF19L1, CRAMP1, SAMD3, TMEM200A, NXF1, ETFB, SHMT1,
FOXN2, ELOB, SAYSD1, CD109, INCENP, ERLEC1, MOAP1, LYSET, AP3M1, AK1, H3C13, PIK3CB, CT83, POLR3G, HSD3B1, MCM10, RPS3A, EEF1D, PEDS1, ZNF426, GCA, SLPI, NADSYN1, DSCC1, MKS1,
STK4, PEX5L, NMI, PDE8B, NDUFB1, RRP36, FHOD1, CAPN10, RABL6, RAD52, DPEP2, MBOAT7, GAL3ST1, ZNF227, CHMP2A, SETDB1, ALG3, EEF1AKMT4-ECE2, EEF1AKMT4, CCDC149, RAD54L, MLIP, TUG1, KLF11, SLIT3,
P3H4, ATP5F1E, ETNK1, KANSL2, TCTA, DEK, SLC25A18, GABBR1, PFKM, KRT3, DHX36, LRP3, KRT7, SOX30, ATF6B, ZNF775, KCTD1, CALHM1, CLHC1, DACH2, ERAP1, UBE2Z, RAB35, AK8, TMED10,
CYREN, CNRIP1, MVP, NUDT13, TMEM138, AKR1B10, TMEM175, GAK, MYO9B, HAUS8, RASGEF1C, EXD3, NOXA1, PRKAG3, PTGES3, NUP62CL, DNAAF6, ZDHHC14, SYCP2, E2F8, ZNF213, POTEF, MAN2C1, SLC1A3, C1QTNF5,
SEPTIN7, SEC14L3, PDCD2, PXMP4, NXT1, OR6C2, NHERF1, TAF11L6, TAF11L3, TAF11L4, EML3, KLHL9, COQ4, TRUB2, PIP4K2B, ADCY8, CDKL4, NPAS3, EIF4A1, ZNF44, RPS6KL1, TAS1R1, RGL4, CASP4, HROB,
IGHMBP2, MRPL21, FOXP4, CTDNEP1, PPHLN1, YAF2, SERPINI1, PDCD10, EEF2K, CDCA8, AIRIM, WSB1, H2AX, DNPEP, RFX4, DHX33, KRT2, ZDHHC6, MLXIPL, ACKR2, HIGD1A, FUCA1, RLF, MRPL39, SF3B4,
MOB3B, CCDC97, AREG, HSD11B2, PAX4, ENO3, ADAMTS17, KHDC1, NOL4L, TTR, HMMR, NUDCD2, KRT5, TNFRSF1A, RCOR1, TNFRSF10D, ARHGDIB, LBHD1, DLEC1, ARL16, CLOCK, LRP2, BLM, NUP88, STAT3,
ZBTB35, PTK2, CC2D1B, STK33, NTRK2, VPS4B, GRIK5, TGFBR1, KDELR2, DEPDC4, DEPDC7, AGFG2, CHORDC1, RDM1, RFPL4B, CMAS, NT5E, TMTC2, ZNF791, APRT, SERINC3, TMEM35B, CTAG1B, ALDH9A1, GXYLT1,
SLC25A38, ARL2, EOMES, ENG, SFTA2, PDPR, TMEM87A, DNAL1, METTL24, CCNE1, DCTN2, HAVCR2, ITK, ZNF610, MTMR6, MCUR1, CBX2, SSU72, STARD3NL, CNOT7, KCMF1, GAPVD1, RIPK2, SZT2, MED8,
PHF21B, FAM236B, TIGD4, STARD3, OTUD1, SLC33A1, PPFIA2, CORIN, ATP13A1, RDH10, ANKRD10, MRPL53, COPA, MPZ, PPIL1, H2AC4, NUDT3, GOLGA2, PRDX2, ZNF419, LAPTM4A, IZUMO2, LSM10, OPHN1, LPL,
ANTXR1, BARD1, ZNF544, LONRF1, FAM47E-STBD1, SCGB1A1, NHEJ1, THBD, TF, LAMP5, PRICKLE1, SERPING1, OSTC, CCDC82, JRKL, RETN, MAMDC2, REPIN1, ZFAND4, LRRC75A, FZD5, MAN2B1, PITPNM2, UROS, ARPP19,
FAM90A19, HAPSTR1, DUSP19, ROM1, KRT8, ACTN1, TBC1D22A, DNAJC27, ASPHD2, RPUSD3, ZFAND6, PRKCSH, IVNS1ABP, FBXL17, TNFRSF18, XTBD1, PTCD1, ATP5MF, ATP5MF-PTCD1, ANKUB1, CDH4, ENAH, ISYNA1, RNF168, AVPR1B,
GPS1, HIGD2A, GAS2, FANCF, INHA, TUT4, ESF1, ZNF432, MAX, GCC1, ZRANB2, MTMR2, SPATA6, STAG2, IL17F, NUP188, ANKRD53, FAM53A, PTCH1, VHLL, AKR7L, CFAP20, SDHAF3, SIX2, TONSL,
UCK1, NXNL2, GRIP2, PIGS, FBXO21, WEE1, MMAB, CFAP251, PCYT2, CCT4, ZNHIT3, EFHC1, PAQR8, PLA2G12B, CYB5A, TLE7, ZNF749, CRYL1, GBP4, LTV1, NNAT, VPS13A, SPATA3, CCDC69, PRICKLE4,
RFC4, LEPROTL1, SRPK3, PARPBP, NUP37, DNAJC17, HADHA, SNX25, ZNF571, CHD9, RNFT1, GRAMD1A, AKAP8, NHP2, PCNP, KRTAP5-11, STAMBP, DAAM1, BOLA1, H2AC21, CDKL5, GTF2B, IL36R, ZZEF1, MARCHF3,
MASTL, YME1L1, DRGX, RINL, TRIM15, KLHL11, CARD10, SMIM13, TSPAN10, SIPA1L3, TPBGL, CYP27A1, GNRH2, RND2, VAT1, TMEM131, U2AF1, FBXO41, GGTLC2, ANKMY2, CNOT4, IWS1, CES2, CIAO2B, NSMCE3,
KMT2D, TTC33, ECT2L, GARRE1, GLP1R, NR4A2, SS18L2, KIR3DL1, RCL1, CCNL2, CPQ, TRIM62, GALNT15, CLCNKA, IGF2BP2, SYNPO2, SAR1A, PIMREG, VWA2, DIDO1, GNG11, SNAI3, ANG, PCDHA12, SLC16A3,
ABCB6, PTN, SRSF5, STAU1, SUCLG2, FOSL2, IL13RA2, CWF19L2, CTSG, AK5, GLYAT, DDB2, ZFYVE1, ZNF354A, OR52R1, CTDSP1, RAB6A, KRT32, CCDC14, GOSR1, LDHD, IFT46, IFT54, ARF4, SRSF4,
FGF9, TGFBRAP1, LCMT2, PSMB4, BORCS6, ASXL1, ZNF14, TNN, JMJD4, GABRA6, CT45A5, TMEM222, THUMPD3, SRGAP2, SMIM29, FIBCD1, ZNF541, HOXC10, AVEN, PPME1, C2CD3, TBC1D5, ZNF654, RAET1E, ZACN,
MBTPS2, BTN3A3, CTCFL, CDH5, NBPF14, CDC25B, CENPB, DAZAP2, RNF31, ZNF467, ZCWPW2, IRAK3, DCP2, MTNAP1, TARP, SPAAR, ZBED3, RFWD3, PCBP1, MPG, CEP131, DBF4, PTPN3, PALM2AKAP2, PRMT6,
ITPRIPL1, PAM16, NECTIN3, LRRC73, PLEKHF1, DHRS3, NKTR, RNF113A, UFM1, MED26, CC2D1A, BRME1, MARK1, POFUT3, OTUD5, SNX18, TBCK, PRKCA, LZTR1, GDE1, MINDY4, CEACAM20, PGM2L1, STARD13, TTC39A,
SNAPC1, NACC2, NEDD4L, HPX, TGFA, UHMK1, PPP1R12C, OR52E2, SOCS3, TSC22D2, BEST1, PCP4L1, ATRIP, CFI, PSMB8, SIPA1L2, BRMS1L, TMEM121, HDAC11, FBXO44, SEPTIN2, EFCC1, TBC1D7, TMED7-TICAM2, PALM3,
PROB1, MITD1, SPPL2A, FBXL19, TBXT, ZNF883, GSKIP, ATG2B, TGOLN2, PANO1, TBCCD1, PKD2L1, SAMD8, LGALS7B, MGMT, TEAD1, AOC3, DYNC2I2, RFPL3, DEDD, S100A8, HECTD1, RABL3, ZNF169, GTF2A1,
RALGDS, MIA3, STX17, ZNF7, DUSP12, FANCD2, ODAD1, TSPY10, PEAK3, TOP3A, KRTAP26-1, PIKFYVE, MRPL55, PTGR3, CLTC, B3GAT3, PYGO2, NAV1, SLC60A1, GNS, TBC1D30, MMADHC, COMMD7, OCIAD2, FBXW2,
FCMR
